PD132211
Homo sapiens, Probes & Drugs

Targets (5):
- KDM4E (lysine demethylase 4E): biochemical pActivity 4.6
- HSD17B10 (hydroxysteroid 17-beta dehydrogenase 10): biochemical pActivity 4.5
- CYP2D6 (cytochrome P450 family 2 subfamily D member 6 (gene/pseudogene)): biochemical pActivity 4.8
- CYP1A2 (cytochrome P450 family 1 subfamily A member 2): biochemical pActivity 4.5
- ALDH1A1 (aldehyde dehydrogenase 1 family member A1): biochemical pActivity 4.4
